Organism: Homo sapiens
Source: Harmonizome dataset NURSA Protein Complexes
Set type: protein complex
Association: protein-protein complex associations by identification of protein in complex recovered using IP-MS
Measurement: protein complex by immuno-precipitation followed by mass spectrometry

Genes (87):
- A2M (alpha-2-macroglobulin)
- ACTB (actin beta)
- APOC3 (apolipoprotein C3)
- ARGLU1 (arginine and glutamate rich 1)
- CALML3 (calmodulin like 3)
- CALML5 (calmodulin like 5)
- CAPZA1 (capping actin protein of muscle Z-line subunit alpha 1)
- CAPZB (capping actin protein of muscle Z-line subunit beta)
- CCT5 (chaperonin containing TCP1 subunit 5)
- CCT8 (chaperonin containing TCP1 subunit 8)
- CDC5L (cell division cycle 5 like)
- CLCF1 (cardiotrophin like cytokine factor 1)
- CSTA (cystatin A)
- DBI (diazepam binding inhibitor, acyl-CoA binding protein)
- DCD (dermcidin)
- DDX23 (DEAD-box helicase 23)
- DDX39A (DExD-box helicase 39A)
- DHX15 (DEAH-box helicase 15)
- EEF1A1 (eukaryotic translation elongation factor 1 alpha 1)
- EEF1D (eukaryotic translation elongation factor 1 delta)
- EEF1G (eukaryotic translation elongation factor 1 gamma)
- EFTUD2 (elongation factor Tu GTP binding domain containing 2)
- ENO1 (enolase 1)
- ESAM (endothelial cell adhesion molecule)
- FABP5 (fatty acid binding protein 5)
- FGA (fibrinogen alpha chain)
- FGB (fibrinogen beta chain)
- FLNA (filamin A)
- HSP90AA1 (heat shock protein 90 alpha family class A member 1)
- HSP90AB1 (heat shock protein 90 alpha family class B member 1)
- HSPA1A (heat shock protein family A (Hsp70) member 1A)
- HSPA1L (heat shock protein family A (Hsp70) member 1 like)
- HSPA5 (heat shock protein family A (Hsp70) member 5)
- HSPA8 (heat shock protein family A (Hsp70) member 8)
- HSPB1 (heat shock protein family B (small) member 1)
- IK (IK cytokine)
- LAMB4 (laminin subunit beta 4)
- LMNA (lamin A/C)
- LUC7L2 (LUC7 like 2, pre-mRNA splicing factor)
- LUC7L3 (LUC7 like 3 pre-mRNA splicing factor)
- MICOS10 (mitochondrial contact site and cristae organizing system subunit 10)
- MIF (macrophage migration inhibitory factor)
- NOLC1 (nucleolar and coiled-body phosphoprotein 1)
- NPM1 (nucleophosmin 1)
- NUCLEOLIN (nucleolin multifunctional protein)
- PARP1 (poly(ADP-ribose) polymerase 1)
- PAXBP1 (PAX3 and PAX7 binding protein 1)
- PGAM5 (PGAM family member 5, mitochondrial serine/threonine protein phosphatase)
- PRP4K (pre-mRNA processing factor kinase PRP4K)
- PRPF6 (pre-mRNA processing factor 6)
- PRPF8 (pre-mRNA processing factor 8)
- PUF60 (poly(U) binding splicing factor 60)
- RPL11 (ribosomal protein L11)
- RPL13 (ribosomal protein L13)
- RPL7 (ribosomal protein L7)
- RPL8 (ribosomal protein L8)
- RPS2 (ribosomal protein S2)
- RPS3 (ribosomal protein S3)
- RPS3A (ribosomal protein S3A)
- S100A7 (S100 calcium binding protein A7)
- SERPINB3 (serpin family B member 3)
- SF3A1 (splicing factor 3a subunit 1)
- SF3B3 (splicing factor 3b subunit 3)
- SHROOM3 (shroom family member 3)
- SLC25A24 (solute carrier family 25 member 24)
- SLTM (SAFB like transcription modulator)
- SMU1 (SMU1 DNA replication regulator and spliceosomal factor)
- SNRNP200 (small nuclear ribonucleoprotein U5 subunit 200)
- SNRNP40 (small nuclear ribonucleoprotein U5 subunit 40)
- SNRPB (small nuclear ribonucleoprotein polypeptides B and B1)
- SNRPB2 (small nuclear ribonucleoprotein polypeptide B2)
- SPON1 (spondin 1)
- SRRM1 (serine and arginine repetitive matrix 1)
- SRRM2 (serine/arginine repetitive matrix 2)
- SYNCRIP (synaptotagmin binding cytoplasmic RNA interacting protein)
- TCOF1 (treacle ribosome biogenesis factor 1)
- TF (transferrin)
- TFIP11 (tuftelin interacting protein 11)
- TOP2A (DNA topoisomerase II alpha)
- TPI1 (triosephosphate isomerase 1)
- TUBA1C (tubulin alpha 1c)
- TUBB (tubulin beta class I)
- UBC (ubiquitin C)
- UNC45A (unc-45 myosin chaperone A)
- WASHC2A (WASH complex subunit 2A)
- WASHC5 (WASH complex subunit 5)
- ZRANB2 (zinc finger RANBP2-type containing 2)

Set: BL4422 (ZRANB2)
